Set: Glucose transporter type 1 deficiency syndrome
Species: Homo sapiens
Database: Enrichr library Rare Diseases AutoRIF Gene Lists
Set type: genes associated with a disease
Resource: https://amp.pharm.mssm.edu/geneshot/

Genes (55):
STOM, SLC2A9, CACNA1H, GALP, OMG, MECP2, SCN2A, SRL, PURA, SLC2A2, MAF, ATP1A3, LCT, SPMIP3, SLC5A3, STXBP1, SLC2A4, INS, ANG, TSC2, C7, SLC2A1, GPI, SLC2A3, KCNQ2,
IQSEC2, IL6, PRKCA, SLC22A12, GABRA1, SLC5A1, CASP3, RHO, MPI, ITPR1, SCN1A, SLC4A1, CACNA1A, RHAG, KCNJ11, PCDH19, CHD2, SMYD3, GAN, SLC9A6, COL4A1, ASL, BAD, MR1, EPM2A,
COL4A2, MPG, TSC1, SCN8A, GABRB3
